GO term: mitochondrial ATP synthesis coupled electron transport
Species: Sus scrofa
Database: Gene Ontology annotations
Description: The transfer of electrons through a series of electron donors and acceptors, generating energy that is ultimately used for synthesis of ATP, as it occurs in the mitochondrial inner membrane or chloroplast thylakoid membrane.
Identifier: GO:0042775
Parent terms: is a ATP synthesis coupled electron transport
Child terms with annotated genes: mitochondrial electron transport, NADH to ubiquinone (22); mitochondrial electron transport, succinate to ubiquinone (6); mitochondrial electron transport, ubiquinol to cytochrome c (23); mitochondrial electron transport, cytochrome c to oxygen (31)
Aspect: biological process
Evidence codes: IBA biological aspect of ancestor; IEA electronic annotation

Genes annotated directly (4):
- A0A286ZVX2: involved in, IBA
- NDUFB6 (NADH:ubiquinone oxidoreductase subunit B6): involved in, IBA
- NDUFV1 (NADH:ubiquinone oxidoreductase core subunit V1): involved in, IEA
- NDUFV3 (NADH:ubiquinone oxidoreductase subunit V3): involved in, IBA

Further genes annotated to more specific terms (69):
ND6, A0A4X1TZ73, ND4, COX7C, A0A8W4FKW4, NDUFB2, COX5A, ND2, NDUFA8, UQCR10, UQCRH, COX7B2, A0A8W4FJH2, A0A8W4FDZ8, LOC100519295, A0A8W4F7P5, NDUFS1, I3L7G3, CYC1, NDUFA7, A0A5G2RCF3, A0A8W4FNI8, NDUFV2, SDHA, SDHB,
UQCRB, UQCR11, COX5B, CYTB, A0A286ZQJ2, UQCC3, COX7B, UQCRFS1, UQCRQ, NDUFA10, NDUFB8, COX7A2L, ND5, SDHD, COX6C, A0A8W4FGL8, F1RHI4, ND1, LOC100621347, NDUFS6, NDUFC2, COX7A1, I3LCB9, COX8B, COX8C,
SDHC, A0A8W4F6P1, A0A8W4FNT0, A0A287BND8, NDUFA11, COX4I1, COX6A1, A0A8W4F9M6, COX6A2, SDHAF2, NDUFB9, CYCS, ND3, LOC100522842, A0A287AX33, NDUFS3, COX8A, COX4I2, COX3
